Organism: Homo sapiens
Source: miEAA, NPInter mature

microRNAs (1):
hsa-miR-106a-3p

microRNA set: RP11-163O17.1
